TG(20:3(5Z,8Z,11Z)/20:1(11Z)/22:1(13Z))
Homo sapiens, Harmonizome dataset HMDB Metabolites of Enzymes

Link: http://www.hmdb.ca/metabolites/HMDB51068
Set type: metabolite
Association: protein-metabolite associations by manual literature curation
Measurement: association by literature curation

Genes (34):
APOB LIPE PLB1 MOGAT2 CEL CPT1B MGLL P4HB CETP CPT2 LIPF APOA5 PNPLA4 DGAT1 CPT1A LPL PNLIP MOGAT1 LIPG APOA1 DGAT2 LIPA MOGAT3 CD36 LIPC
APOE APOC3 APOA4 PNLIPRP2 SLC27A1 CES1 PNLIPRP1 PNPLA3 MTTP
